ILOPERIDONE
Homo sapiens, DGIdb

Targets (18):
- ADRA2C (adrenoceptor alpha 2C): TdgClinicalTrial
- NRG3 (neuregulin 3): PharmGKB
- HRH1 (histamine receptor H1): TdgClinicalTrial
- CYP2D6 (cytochrome P450 family 2 subfamily D member 6 (gene/pseudogene)): FDA
- HTR2A (5-hydroxytryptamine receptor 2A): inhibitor; ChEMBL, TTD, TdgClinicalTrial
- DRD3 (dopamine receptor D3): TdgClinicalTrial
- HTR1A (5-hydroxytryptamine receptor 1A): inhibitor; GuideToPharmacology, TdgClinicalTrial
- HTR6 (5-hydroxytryptamine receptor 6): inhibitor; GuideToPharmacology, TdgClinicalTrial
- CERKL (CERK like autophagy regulator): PharmGKB
- CNTF (ciliary neurotrophic factor): PharmGKB
- DRD2 (dopamine receptor D2): inhibitor; ChEMBL, TEND, TTD, TdgClinicalTrial
- HTR7 (5-hydroxytryptamine receptor 7): inhibitor; GuideToPharmacology, TdgClinicalTrial
- ZFP91-CNTF (ZFP91-CNTF readthrough (NMD candidate)): PharmGKB
- ADRA1A (adrenoceptor alpha 1A): TdgClinicalTrial
- DRD1 (dopamine receptor D1): TdgClinicalTrial
- CELF4 (CUGBP Elav-like family member 4): PharmGKB
- NUBPL (NUBP iron-sulfur cluster assembly factor, mitochondrial): PharmGKB
- HTR2C (5-hydroxytryptamine receptor 2C): PharmGKB
